Organism: Homo sapiens
Source: Harmonizome dataset HMDB Metabolites of Enzymes
Set type: metabolite
Association: protein-metabolite associations by manual literature curation
Measurement: association by literature curation

Genes (34):
- APOA1 (apolipoprotein A1)
- APOA4 (apolipoprotein A4)
- APOA5 (apolipoprotein A5)
- APOB (apolipoprotein B)
- APOC3 (apolipoprotein C3)
- APOE (apolipoprotein E)
- CD36 (CD36 molecule (CD36 blood group))
- CEL (carboxyl ester lipase)
- CES1 (carboxylesterase 1)
- CETP (cholesteryl ester transfer protein)
- CPT1A (carnitine palmitoyltransferase 1A)
- CPT1B (carnitine palmitoyltransferase 1B)
- CPT2 (carnitine palmitoyltransferase 2)
- DGAT1 (diacylglycerol O-acyltransferase 1)
- DGAT2 (diacylglycerol O-acyltransferase 2)
- LIPA (lipase A, lysosomal acid type)
- LIPC (lipase C, hepatic type)
- LIPE (lipase E, hormone sensitive type)
- LIPF (lipase F, gastric type)
- LIPG (lipase G, endothelial type)
- LPL (lipoprotein lipase)
- MGLL (monoglyceride lipase)
- MOGAT1 (monoacylglycerol O-acyltransferase 1)
- MOGAT2 (monoacylglycerol O-acyltransferase 2)
- MOGAT3 (monoacylglycerol O-acyltransferase 3)
- MTTP (microsomal triglyceride transfer protein)
- P4HB (prolyl 4-hydroxylase subunit beta)
- PLB1 (phospholipase B1)
- PNLIP (pancreatic lipase)
- PNLIPRP1 (pancreatic lipase related protein 1)
- PNLIPRP2 (pancreatic lipase related protein 2 (gene/pseudogene))
- PNPLA3 (patatin like domain 3, 1-acylglycerol-3-phosphate O-acyltransferase)
- PNPLA4 (patatin like domain 4, phospholipase and triacylglycerol lipase)
- SLC27A1 (solute carrier family 27 member 1)

Gene list: TG(20:1(11Z)/16:0/20:4(8Z,11Z,14Z,17Z))
Link: http://www.hmdb.ca/metabolites/HMDB50352
